Organism: Rattus norvegicus
Source: Alliance of Genome Resources disease annotations
Evidence codes: IEA electronic annotation

Associated genes (1):
- Mef2c (myocyte enhancer factor 2C): implicated via orthology, IEA based on MEF2C (Hsa)

Disease: neurodevelopmental disorder with hypotonia, stereotypic hand movements, and impaired language
An autosomal dominant intellectual developmental disorder that is characterized by global developmental delay with hypotonia, poor motor development with limited walking, impaired intellectual development with poor or absent speech, and behavioral abnormalities and that has material basis in an autosomal dominant mutation of the MEF2C gene on chromosome 5q14.3.
Identifier: DOID:0070050
Synonyms: autosomal dominant mental retardation 20; INTELLECTUAL DISABILITY, STEREOTYPIC MOVEMENTS, EPILEPSY, AND/OR CEREBRAL MALFORMATIONS; MEF2C-related condition; MEF2C-related disorder; Mental retardation, stereotypic movements, epilepsy, and/or cerebral malformations; MRD20
Parent terms: is a autosomal dominant intellectual developmental disorder; is a epilepsy; is a stereotypic movement disorder; is a Muscle Hypotonia; is a speech disorder
